Kinase: PRKCB (protein kinase C beta)
Species: Homo sapiens
Database: KEA3, PhosphoNetworks.rawKSI library
Content: substrates found on protein microarrays (PhosphoNetworks)

Substrates (93):
- RAB14 (RAB14, member RAS oncogene family)
- ASAP3 (ArfGAP with SH3 domain, ankyrin repeat and PH domain 3)
- MTA1 (metastasis associated 1)
- DDX42 (DEAD-box helicase 42)
- SSX2 (SSX family member 2)
- ZSCAN20 (zinc finger and SCAN domain containing 20)
- SIRAL2 (SIR2 antiphage like 2)
- EZH1 (enhancer of zeste 1 polycomb repressive complex 2 subunit)
- PRDX1 (peroxiredoxin 1)
- ZBTB33 (zinc finger and BTB domain containing 33)
- TAGLN2 (transgelin 2)
- VHL (von Hippel-Lindau tumor suppressor)
- ZHX1 (zinc fingers and homeoboxes 1)
- ZDHHC5 (zDHHC palmitoyltransferase 5)
- ACAP2 (ArfGAP with coiled-coil, ankyrin repeat and PH domains 2)
- NFATC4 (nuclear factor of activated T cells 4)
- NACC2 (NACC family member 2)
- HSF1 (heat shock transcription factor 1)
- NECAB1 (N-terminal EF-hand calcium binding protein 1)
- FAM110D (family with sequence similarity 110 member D)
- NUP133 (nucleoporin 133)
- HES1 (hes family bHLH transcription factor 1)
- RBPJ (recombination signal binding protein for immunoglobulin kappa J region)
- CFL2 (cofilin 2)
- SCAND2P (SCAN domain containing 2 pseudogene)
- SOX10 (SRY-box transcription factor 10)
- ASPSCR1 (ASPSCR1 tether for SLC2A4, UBX domain containing)
- CSDE1 (cold shock domain containing E1)
- UBE2K (ubiquitin conjugating enzyme E2 K)
- XPA (XPA, DNA damage recognition and repair factor)
- H1-10 (H1.10 linker histone)
- NCBP2 (nuclear cap binding protein subunit 2)
- CSRP3 (cysteine and glycine rich protein 3)
- RBM17 (RNA binding motif protein 17)
- JADE1 (jade family PHD finger 1)
- HSPA2 (heat shock protein family A (Hsp70) member 2)
- ZSCAN21 (zinc finger and SCAN domain containing 21)
- EXOSC7 (exosome component 7)
- MLX (MAX dimerization protein MLX)
- MAGEA12 (MAGE family member A12)
- KCNIP4 (potassium voltage-gated channel interacting protein 4)
- SLX4 (SLX4 structure-specific endonuclease subunit)
- ZBED1 (zinc finger BED-type containing 1)
- TERF2IP (TERF2 interacting protein)
- TOX (thymocyte selection associated high mobility group box)
- R3HDM2 (R3H domain containing 2)
- PAGE4 (PAGE family member 4)
- EIF4ENIF1 (eukaryotic translation initiation factor 4E nuclear import factor 1)
- MRPS10 (mitochondrial ribosomal protein S10)
- ID4 (inhibitor of DNA binding 4)
- OLIG3 (oligodendrocyte transcription factor 3)
- ARMC6 (armadillo repeat containing 6)
- PIK3C3 (phosphatidylinositol 3-kinase catalytic subunit type 3)
- TST (thiosulfate sulfurtransferase)
- MRE11 (MRE11 double strand break repair nuclease)
- WDR45B (WD repeat domain 45B)
- CTTN (cortactin)
- RNH1 (ribonuclease/angiogenin inhibitor 1)
- UBE2B (ubiquitin conjugating enzyme E2 B)
- RAN (RAN, member RAS oncogene family)
- BAX (BCL2 associated X, apoptosis regulator)
- NAA16 (N-alpha-acetyltransferase 16, NatA auxiliary subunit)
- CHIC2 (cysteine rich hydrophobic domain 2)
- EIF4B (eukaryotic translation initiation factor 4B)
- PRDX5 (peroxiredoxin 5)
- POLB (DNA polymerase beta)
- MRPL53 (mitochondrial ribosomal protein L53)
- ATF6 (activating transcription factor 6)
- LIG1 (DNA ligase 1)
- GPBP1L1 (GC-rich promoter binding protein 1 like 1)
- TIMM8A (translocase of inner mitochondrial membrane 8A)
- TFAP2E (transcription factor AP-2 epsilon)
- CSRP1 (cysteine and glycine rich protein 1)
- PNMA1 (PNMA family member 1)
- SMAD7 (SMAD family member 7)
- ANKS1A (ankyrin repeat and sterile alpha motif domain containing 1A)
- UBXN1 (UBX domain protein 1)
- ZAP70 (zeta chain of T cell receptor associated protein kinase 70)
- OTUD7B (OTU deubiquitinase 7B)
- TBX20 (T-box transcription factor 20)
- LACTB2 (lactamase beta 2)
- ARHGAP20 (Rho GTPase activating protein 20)
- C6orf141 (chromosome 6 open reading frame 141)
- GOT1 (glutamic-oxaloacetic transaminase 1)
- ZMYM3 (zinc finger MYM-type containing 3)
- ORC4 (origin recognition complex subunit 4)
- NAP1L5 (nucleosome assembly protein 1 like 5)
- RAP1A (RAP1A, member of RAS oncogene family)
- SRRM3 (serine/arginine repetitive matrix 3)
- HCLS1 (hematopoietic cell-specific Lyn substrate 1)
- XRCC1 (X-ray repair cross complementing 1)
- UHMK1 (U2AF homology motif kinase 1)
- RSRC2 (arginine and serine rich coiled-coil 2)
